germinal center B cell CD21, palatine tonsil.copy
Homo sapiens, Human Reference Atlas ASCT+B tables

Located in: germinal center; tonsil germinal center
Organ: palatine tonsil.copy

Protein markers (12):
- PDCD1 (programmed cell death 1)
- CD19 (CD19 molecule)
- CD27 (CD27 molecule)
- HLA B
- Podoplanin
- HLA DR
- HLA A
- MS4A1 (membrane spanning 4-domains A1)
- CD40LG (CD40 ligand)
- CD14 (CD14 molecule)
- CR2 (complement C3d receptor 2)
- HLA C
